# decreased susceptibility to Orthomyxoviridae infection induced morbidity/mortality

Organism: Mus musculus
Source: Mouse Genome Informatics, Mammalian Phenotype annotations of single-gene genotypes

decreased likelihood that an organism will display the expected moribund state caused by an Orthomyxoviridae infection or from components of or toxins produced by a virus from this Family

Genes whose perturbation gives this phenotype (5):
- Havcr2 (hepatitis A virus cellular receptor 2): Havcr2<tm1Bmed>/Havcr2<tm1Bmed> PMID:22875804
- Igdcc4 (immunoglobulin superfamily, DCC subclass, member 4): Igdcc4<em1Bcgen>/Igdcc4<em1Bcgen> PMID:34871331
- Ncr1 (natural cytotoxicity triggering receptor 1): Ncr1<tm1.1(icre)Viv>/Ncr1<tm1.1(icre)Viv> PMID:22267813
- Olah (oleoyl-ACP hydrolase): Olah<em1Kedk>/Olah<em1Kedk> PMID:39137778
- Tmprss2 (transmembrane protease, serine 2): Tmprss2<tm1(KOMP)Vlcg>/Tmprss2<tm1(KOMP)Vlcg> PMID:24600012; Tmprss2<tm1Psn>/Tmprss2<tm1Psn> PMID:31099738

Identifier: MP:0031045
Synonyms: increased resistance to Orthomyxoviridae infection induced morbidity/mortality; reduced sensitivity to Orthomyxoviridae infection induced morbidity/mortality
Parent terms: is a decreased susceptibility to Orthomyxoviridae infection; is a decreased susceptibility to Riboviria infection induced morbidity/mortality
